Organism: Homo sapiens
Source: Orphanet rare diseases and associated genes

Associated genes (1):
- MT-TE (mitochondrially encoded tRNA glutamic acid): disease-causing germline mutation(s), PMID:15048886

Disease: Myopathy and diabetes mellitus
A rare, genetic, mitochondrial DNA-related mitochondrial myopathy disorder characterized by slowly progressive muscular weakness (proximal greater than distal), predominantly involving the facial muscles and scapular girdle, associated with insulin-dependent diabetes mellitus. Neurological involvement and congenital myopathy may be variably observed.
Identifier: ORPHA:2596
Parent terms: is a Mitochondrial DNA-related mitochondrial myopathy; is a Muscular lipidosis; is a Rare genetic diabetes mellitus; is a Other rare diabetes mellitus
